Organism: Homo sapiens
Source: GenCC gene-disease validity submissions

Genes (1):
- LSS (lanosterol synthase): moderate (autosomal recessive, Ambry Genetics); strong (autosomal recessive, PanelApp Australia) PMID:30723320

Disease: hypotrichosis 14
Identifier: MONDO:0032649
